autosomal dominant progressive external ophthalmoplegia with mitochondrial DNA deletions 3
Mus musculus, Rat Genome Database disease ontology annotations

A chronic progressive external ophthalmoplegia that has material basis in heterozygous mutation in the TWNK gene on chromosome 10q24.31.

Identifier: DOID:0111520
Synonyms: PEOA3; progressive external ophthalmoplegia, autosomal dominant 3
Parent terms: is a autosomal dominant disease; is a chronic progressive external ophthalmoplegia
Evidence codes: IAGP association of genotype and phenotype; ISO sequence orthology

Genes annotated directly (1):
- Twnk (twinkle mtDNA helicase): IAGP from MouseDO; ISO from CTD; ISO from OMIM; 1 more
